Organism: Mus musculus
Source: TransmiR v3, ChIP-seq

Level 1: binding at a predicted promoter (4):
- mmu-mir-6236
- mmu-mir-8109
- mmu-mir-12194
- mmu-mir-101c

Level 2: binding at a promoter supported by high-throughput data (1):
mmu-mir-598

Transcription factor: Kdm4a (lysine (K)-specific demethylase 4A)
